Organism: Mus musculus
Source: miEAA, miRWalk Diseases mature

microRNAs (1):
- mmu-miR-497a-5p

microRNA set: Infarction Middle Cerebral Artery
